# PMC7885861 F1

Organism: Homo sapiens
Source: Enrichr library PFOCR Pathways 2023
Set type: genes read from a pathway figure of a published paper
Resource: https://pfocr.wikipathways.org/

Genes (10):
- PTEN (phosphatase and tensin homolog)
- EGFR (epidermal growth factor receptor)
- ILK (integrin linked kinase)
- HIF1A (hypoxia inducible factor 1 subunit alpha)
- IGF1 (insulin like growth factor 1)
- IGFBP2 (insulin like growth factor binding protein 2)
- INSR (insulin receptor)
- IRS1 (insulin receptor substrate 1)
- MTOR (mechanistic target of rapamycin kinase)
- STAT3 (signal transducer and activator of transcription 3)

Study: PMC7885861
